Organism: Rattus norvegicus
Source: miEAA, miRWalk GO mature

microRNAs (2):
- rno-miR-1-3p
- rno-miR-23b-3p

microRNA set: GO0045216 cell cell junction organization
